Relations of Homo sapiens SDC2 in curated interaction databases, through Pathway Commons

SDC2 interacts with AMPD2 (IntAct/BioGRID) [PMID 28514442, 33961781]; ANOS1 (BioGRID/HPRD) [PMID 8832397]; ASPH (IntAct/BioGRID) [PMID 32296183]; ATP2A3 (BioGRID) [PMID 33961781]; ATXN3 (IntAct/BioGRID) [PMID 26496610]; B3GAT1 (BioGRID) [PMID 34079125]; BAG6 (BioGRID) [PMID 21988832]; CALCOCO2 (BioGRID) [PMID 33545068]; CAMKV (IntAct/BioGRID) [PMID 28514442, 32707033, 33961781]; CAND2 (IntAct/BioGRID) [PMID 28514442, 33961781]; CASK (IntAct/BioGRID/HPRD) [PMID 9660868, 12676536]; CBX1 (IntAct/BioGRID) [PMID 26496610]; CBX4 (IntAct/BioGRID) [PMID 26496610]; CCNF (BioGRID) [PMID 36114006]; CD81 (IntAct) [PMID 32900848]; CHD1L (BioGRID) [PMID 33961781]; CHMP4B (BioGRID) [PMID 31586073]; CKAP5 (IntAct/BioGRID) [PMID 28514442, 33961781]; CSF2 (BioGRID/HPRD) [PMID 10734053]; CSF2RA (BioGRID) [PMID 10734053]; CSNK2A2 (IntAct/BioGRID) [PMID 23455922]; CYP2C18 (BioGRID) [PMID 21988832]; DDX24 (BioGRID) [PMID 33961781]; DHRS2 (IntAct/BioGRID) [PMID 28514442, 33961781]; DMWD (IntAct) [PMID 32814053].
SDC2 interacts with DOCK1 (BioGRID) [PMID 33961781]; DOCK5 (BioGRID) [PMID 33961781]; DOP1B (IntAct/BioGRID) [PMID 28514442, 33961781]; EFNB2 (IntAct/BioGRID) [PMID 26186194, 28514442]; ELAPOR2 (BioGRID) [PMID 33961781]; ELAVL1 (BioGRID) [PMID 19322201]; ELMO3 (BioGRID) [PMID 33961781]; EPB41L1 (BioGRID) [PMID 12676536]; EPHB2 (HPRD) [PMID 11580899]; ESRP1 (IntAct) [PMID 32814053]; EVA1B (BioGRID) [PMID 33961781]; EXOC2 (BioGRID) [PMID 33961781]; EXOC3 (IntAct/BioGRID) [PMID 28514442, 33961781]; EZR (BioGRID/HPRD) [PMID 10704377]; FARP1 (IntAct/BioGRID) [PMID 28514442, 33961781]; FGF1 (IntAct/BioGRID) [PMID 26186194, 28514442]; FGF2 (IntAct/BioGRID/HPRD) [PMID 16982797, 28514442, 33961781]; FGF4 (BioGRID) [PMID 33961781]; FGFR2 (IntAct/BioGRID) [PMID 28514442, 33961781]; FGFR3 (IntAct/BioGRID) [PMID 28514442, 33961781]; FGFRL1 (IntAct/BioGRID) [PMID 28514442, 33961781]; FHIP1B (IntAct) [PMID 34882091]; FN1 (BioGRID/HPRD) [PMID 10772816]; GMEB1 (IntAct/BioGRID) [PMID 28514442, 33961781]; GMEB2 (IntAct/BioGRID) [PMID 28514442, 33961781].
SDC2 interacts with GPR183 (IntAct/BioGRID) [PMID 26186194, 28514442, 33961781]; GPR37 (IntAct) [PMID 32814053]; GPR50 (IntAct/BioGRID) [PMID 28514442]; GRN (IntAct) [PMID 32814053]; GTF2IRD1 (BioGRID) [PMID 33961781]; GTF3C1 (IntAct/BioGRID) [PMID 28514442, 33961781]; GTF3C2 (IntAct/BioGRID) [PMID 28514442, 33961781]; GTF3C3 (IntAct/BioGRID) [PMID 28514442, 33961781]; H2AC11 (IntAct/BioGRID) [PMID 28514442, 33961781]; H2AC13 (IntAct/BioGRID) [PMID 28514442, 33961781]; H2AC15 (IntAct/BioGRID) [PMID 28514442, 33961781]; H2AC16 (IntAct/BioGRID) [PMID 28514442, 33961781]; H2AC17 (IntAct/BioGRID) [PMID 28514442, 33961781]; H2AC21 (BioGRID) [PMID 33961781]; H3-7 (BioGRID) [PMID 33961781]; HADHA (IntAct/BioGRID) [PMID 28514442, 33961781]; HADHB (IntAct/BioGRID) [PMID 28514442, 33961781]; HEATR3 (BioGRID) [PMID 33961781]; HEATR6 (IntAct/BioGRID) [PMID 28514442, 33961781]; HGF (BioGRID/HPRD) [PMID 8157651]; HIP1R (BioGRID) [PMID 33961781]; HKDC1 (BioGRID) [PMID 33961781]; ITGB4 (BioGRID) [PMID 20181947]; ITPR1 (BioGRID) [PMID 12676536]; KCNK3 (IntAct) [PMID 36012204].
SDC2 interacts with KCNN4 (BioGRID) [PMID 33961781]; KIF1B (IntAct) [PMID 32814053]; KLHL7 (IntAct/BioGRID) [PMID 28514442, 33961781]; LAMA3 (BioGRID/HPRD) [PMID 11373281]; LEMD3 (BioGRID) [PMID 33961781]; LIPG (IntAct/BioGRID) [PMID 28514442]; LYAR (BioGRID) [PMID 33961781]; MACROH2A1 (BioGRID) [PMID 33961781]; MAPK8IP2 (IntAct) [PMID 32814053]; METTL8 (IntAct/BioGRID) [PMID 28514442, 33961781]; MON2 (BioGRID) [PMID 33961781]; MTDH (BioGRID) [PMID 33961781]; MYB (IntAct) [PMID 20195357]; NBEAL1 (IntAct/BioGRID) [PMID 28514442, 33961781]; NBL1 (IntAct) [PMID 32814053]; NCAPH2 (IntAct/BioGRID) [PMID 28514442, 33961781]; NCBP3 (IntAct) [PMID 26382858]; NF1 (IntAct/BioGRID/HPRD) [PMID 11356864]; OPTN (BioGRID) [PMID 33545068]; ORC4 (BioGRID) [PMID 33961781]; OSBPL8 (IntAct/BioGRID) [PMID 28514442, 33961781]; PARP2 (IntAct/BioGRID) [PMID 28514442, 33961781]; PDPK1 (IntAct/BioGRID) [PMID 28514442, 32707033, 33961781]; PF4 (HPRD) [PMID 7524669]; PI4KA (IntAct/BioGRID) [PMID 28514442].
SDC2 interacts with PIK3R1 (IntAct) [PMID 32814053]; PLCD3 (BioGRID) [PMID 33961781]; PNPLA6 (BioGRID) [PMID 33961781]; POLR2F (IntAct/BioGRID) [PMID 26496610]; PPP3CC (BioGRID) [PMID 21988832]; PRDM10 (IntAct/BioGRID) [PMID 28514442, 33961781]; PRKCA (BioGRID/HPRD) [PMID 9244383]; PRKCB (BioGRID/HPRD) [PMID 9244383]; PRKCG (BioGRID/HPRD) [PMID 9244383]; PYHIN1 (IntAct/BioGRID) [PMID 25665578, 28077445]; RAC1 (BioGRID) [PMID 31871319]; RAC2 (BioGRID) [PMID 31871319]; RAC3 (BioGRID) [PMID 31871319]; RASA1 (IntAct) [PMID 22471946]; REG3A (BioGRID/HPRD) [PMID 8997243]; RHOA (BioGRID) [PMID 31871319]; RHOB (BioGRID) [PMID 31871319, 34079125]; RIPK4 (IntAct/BioGRID) [PMID 26972000]; RNF11 (IntAct) [PMID 32814053]; RNF213 (IntAct/BioGRID) [PMID 28514442, 33961781]; S100A13 (IntAct/BioGRID) [PMID 28514442, 33961781]; SDC1 (IntAct/DIP/BioGRID) [PMID 18093920, 33961781]; SDC3 (IntAct/DIP) [PMID 18093920]; SDC4 (IntAct/DIP/BioGRID) [PMID 18093920, 33961781]; SDCBP (IntAct/BioGRID/HPRD) [PMID 9391086, 18256285, 22660413, 31930596].
SDC2 interacts with SEMA3C (IntAct/BioGRID) [PMID 28514442, 33961781]; SERPINA1 (BioGRID) [PMID 21988832]; SERPINC1 (HPRD) [PMID 1315572]; SLC18A1 (BioGRID) [PMID 26186194]; SLC7A3 (IntAct/BioGRID) [PMID 28514442, 33961781]; SMC2 (IntAct/BioGRID) [PMID 28514442]; SNX18 (IntAct/BioGRID) [PMID 28514442, 33961781]; SNX33 (IntAct/BioGRID) [PMID 28514442, 33961781]; SPARC (HPRD) [PMID 2745554]; SPRED1 (IntAct) [PMID 32814053]; SQSTM1 (BioGRID) [PMID 33545068]; SRC (BioGRID) [PMID 33961781]; SULF1 (IntAct/BioGRID) [PMID 28514442, 33961781]; SULF2 (IntAct/BioGRID) [PMID 28514442, 33961781]; SYNCRIP (IntAct/BioGRID) [PMID 26496610, 32814053]; SYT1 (BioGRID) [PMID 33961781]; TAX1BP1 (BioGRID) [PMID 33545068]; TEFM (IntAct/BioGRID) [PMID 28514442, 33961781]; TEX2 (BioGRID) [PMID 33961781]; TGFB1 (HPRD) [PMID 14976204]; TGFBR3 (HPRD) [PMID 14976204]; TIAM1 (IntAct/DIP) [PMID 23395182]; TMEM11 (IntAct/BioGRID) [PMID 28514442, 33961781]; TMEM186 (IntAct/BioGRID) [PMID 28514442, 33961781]; TMEM192 (IntAct/BioGRID) [PMID 28514442, 33961781].
SDC2 interacts with TMPO (IntAct/BioGRID) [PMID 26496610]; TNFSF13 (HPRD) [PMID 15846369]; TNIP1 (BioGRID) [PMID 36898370]; TNIP2 (BioGRID) [PMID 27609421]; TOM1 (IntAct) [PMID 32814053]; TRAPPC4 (HPRD) [PMID 11018053]; TSNARE1 (BioGRID) [PMID 33961781]; TSPYL1 (BioGRID) [PMID 33961781]; USF3 (BioGRID) [PMID 33961781]; VANGL1 (IntAct/BioGRID) [PMID 28514442, 33961781]; VANGL2 (IntAct/BioGRID) [PMID 28514442, 33961781]; VIRMA (BioGRID) [PMID 29507755]; WFS1 (IntAct) [PMID 32814053]; XPC (IntAct/BioGRID) [PMID 28514442, 33961781]; ZBTB48 (BioGRID) [PMID 33961781]; ZNF460 (IntAct/BioGRID) [PMID 28514442, 33961781]; ZNF92 (IntAct/BioGRID) [PMID 28514442, 33961781].
SDC2 is in a complex with ANGPTL4 (CORUM) [PMID 29017031]; LRP6 (CORUM) [PMID 29017031].